Organism: Homo sapiens
Source: Harmonizome dataset NURSA Protein Complexes
Set type: protein complex
Association: protein-protein complex associations by identification of protein in complex recovered using IP-MS
Measurement: protein complex by immuno-precipitation followed by mass spectrometry

Genes (74):
- ACTB (actin beta)
- ARHGAP45 (Rho GTPase activating protein 45)
- BLOC1S4 (biogenesis of lysosomal organelles complex 1 subunit 4)
- C4A (complement C4A (Chido/Rodgers blood group))
- CAMK2B (calcium/calmodulin dependent protein kinase II beta)
- CAPRIN1 (cell cycle associated protein 1)
- CCAR2 (cell cycle and apoptosis regulator 2)
- CCDC25 (coiled-coil domain containing 25)
- CCDC6 (coiled-coil domain containing 6)
- CCT8 (chaperonin containing TCP1 subunit 8)
- CIAO1 (cytosolic iron-sulfur assembly component 1)
- CPNE1 (copine 1)
- DCD (dermcidin)
- DDHD1 (DDHD domain containing 1)
- DDX5 (DEAD-box helicase 5)
- DNAJA1 (DnaJ heat shock protein family (Hsp40) member A1)
- DNTTIP1 (deoxynucleotidyltransferase terminal interacting protein 1)
- DSP (desmoplakin)
- EEF1G (eukaryotic translation elongation factor 1 gamma)
- FHL3 (four and a half LIM domains 3)
- FUBP1 (far upstream element binding protein 1)
- GAR1 (GAR1 ribonucleoprotein)
- GTF2I (general transcription factor IIi)
- HCFC1 (host cell factor C1)
- HDAC1 (histone deacetylase 1)
- HNRNPM (heterogeneous nuclear ribonucleoprotein M)
- HNRNPU (heterogeneous nuclear ribonucleoprotein U)
- HSP90AB1 (heat shock protein 90 alpha family class B member 1)
- HSPA1A (heat shock protein family A (Hsp70) member 1A)
- HSPA5 (heat shock protein family A (Hsp70) member 5)
- HSPA6 (heat shock protein family A (Hsp70) member 6)
- HSPA8 (heat shock protein family A (Hsp70) member 8)
- HSPB1 (heat shock protein family B (small) member 1)
- IRAG2 (inositol 1,4,5-triphosphate receptor associated 2)
- KHSRP (KH-type splicing regulatory protein)
- KIDINS220 (kinase D interacting substrate 220)
- KIF1C (kinesin family member 1C)
- LMNA (lamin A/C)
- LYZ (lysozyme)
- MAD1L1 (mitotic arrest deficient 1 like 1)
- MIDEAS (mitotic deacetylase associated SANT domain protein)
- MMS19 (MMS19 cytosolic iron-sulfur assembly component)
- MTREX (Mtr4 exosome RNA helicase)
- NONO (non-POU domain containing octamer binding)
- NUCLEOLIN (nucleolin multifunctional protein)
- NUMA1 (nuclear mitotic apparatus protein 1)
- PABPC4 (poly(A) binding protein cytoplasmic 4)
- PBRM1 (polybromo 1)
- PCBP1 (poly(rC) binding protein 1)
- PCBP2 (poly(rC) binding protein 2)
- POLD1 (DNA polymerase delta 1, catalytic subunit)
- POLD2 (DNA polymerase delta 2, accessory subunit)
- POLD3 (DNA polymerase delta 3, accessory subunit)
- POLDIP3 (DNA polymerase delta interacting protein 3)
- PTBP1 (polypyrimidine tract binding protein 1)
- QKI (QKI, KH domain containing RNA binding)
- REL (REL proto-oncogene, NF-kB subunit)
- RFC2 (replication factor C subunit 2)
- RFC4 (replication factor C subunit 4)
- RPS4X (ribosomal protein S4 X-linked)
- RUVBL1 (RuvB like AAA ATPase 1)
- RUVBL2 (RuvB like AAA ATPase 2)
- SARS1 (seryl-tRNA synthetase 1)
- SFPQ (splicing factor proline and glutamine rich)
- SMC1A (structural maintenance of chromosomes 1A)
- SNRPB (small nuclear ribonucleoprotein polypeptides B and B1)
- TARDBP (TAR DNA binding protein)
- TMPO (thymopoietin)
- TOP2A (DNA topoisomerase II alpha)
- TRIM28 (tripartite motif containing 28)
- TUBA1C (tubulin alpha 1c)
- TUBB (tubulin beta class I)
- TUBB4B (tubulin beta 4B class IVb)
- XRCC6 (X-ray repair cross complementing 6)

Gene list: SC-10784 (POLD1)
